# gliogenesis

Organism: Canis lupus familiaris
Source: Gene Ontology annotations
Aspect: biological process
Evidence codes: IBA biological aspect of ancestor; IEA electronic annotation

The process that results in the generation of glial cells. This includes the production of glial progenitors and their differentiation into mature glia.

Genes annotated directly (5):
- NDUFS2 (NADH:ubiquinone oxidoreductase core subunit S2): involved in, IEA
- GCM2 (glial cells missing transcription factor 2): involved in, IBA; IEA
- GCM1 (glial cells missing transcription factor 1): involved in, IBA; IEA
- CDK6 (cyclin dependent kinase 6): involved in, IEA
- METTL14 (methyltransferase 14, N6-adenosine-methyltransferase non-catalytic subunit): involved in, IEA

Further genes annotated to more specific terms (80):
ACAN, ADGRG6, B4GALT5, BCAN, C1QA, C5AR1, CADM4, CD9, CDK5, CLU, CSF1, CSF1R, CSPG5, DAB2IP, DAG1, DTX1, EIF2B1, EIF2B2, EIF2B5, ERBB3, FA2H, FGF10, GPM6B, HAPLN1, HAPLN2,
HAPLN4, HES5, HEXB, HRAS, IFNG, IL34, LGI4, MAP2K1, MAPK1, MIOS, MMP24, MXRA8, MYOC, MYRF, NCAN, NDRG1, NF2, NFIB, NR3C1, NRROS, OLIG1, OLIG2, PALS1, PI4KA, PLEC,
PLP1, PRDM8, PRICKLE1, PRX, PSEN1, PTPRZ1, QKI, RAF1, RTN4, S100A9, SHANK3, SHH, SLC8A3, SOS1, SOX10, SOX11, SOX4, SOX9, SRGAP2, SUN1, SUN2, TENM4, TGFB1, TGFB2, VCAN,
VPS54, VTN, ZFP91, ZMIZ1, ZNF488

Identifier: GO:0042063
Synonyms: glial cell generation
Parent terms: is a neurogenesis
Child terms with annotated genes: glial cell migration (9); glial cell differentiation (66); glial cell proliferation (8); glial cell growth (1); oligodendrocyte progenitor proliferation (1)
